# PD233413

Organism: Homo sapiens
Source: Probes & Drugs

Targets (6):
- ATM (ATM serine/threonine kinase): biochemical pActivity 4.45
- TP53 (tumor protein p53): biochemical pActivity 4.9
- RORC (RAR related orphan receptor C): biochemical pActivity 4.9
- NPC1 (NPC intracellular cholesterol transporter 1): biochemical pActivity 6.5
- RAB9A (RAB9A, member RAS oncogene family): biochemical pActivity 6.65
- MAPT (microtubule associated protein tau): biochemical pActivity 5.6
